microRNA set: ascending aorta development (GO:0035905)
Species: Mus musculus
Database: miEAA, GO Annotations indirect mature

microRNAs (1):
- mmu-miR-124-3p
